# Stellate cells, Liver

Organism: Mus musculus
Source: singleCellBase
Tissue: Liver

Markers, PMID 30762896 (1):
Dcn

Markers, PMID 33106666 (14):
Acta2, Angptl6, Colec11, Cxcl12, Dcn, Ecm1, G0s2, Rarres2, Rbp1, Reln, Rgs5, Sod3, Tagln, Tlcd4

Papers: Tissue Repair in the Mouse Liver Following Acute Carbon Tetrachloride Depends on Injury-Induced Wnt/beta-Catenin Signaling | Acute liver failure is regulated by MYC- and microbiome-dependent programs
